Organism: Homo sapiens
Source: Enrichr library Rummagene transcription factors
Set type: gene sets mined from supplementary tables of open-access papers
Resource: https://rummagene.com/

Genes (39):
- PABPN1 (poly(A) binding protein nuclear 1)
- C4BPA (complement component 4 binding protein alpha)
- AQP9 (aquaporin 9)
- CLDN14 (claudin 14)
- SIPA1L1 (signal induced proliferation associated 1 like 1)
- TAX1BP1 (Tax1 binding protein 1)
- MEMO1 (mediator of cell motility 1)
- RELL2 (RELT like 2)
- B4GALNT3 (beta-1,4-N-acetyl-galactosaminyltransferase 3)
- ACTR3B (actin related protein 3B)
- GANAB (glucosidase II alpha subunit)
- WDR53 (WD repeat domain 53)
- RRP7BP (ribosomal RNA processing 7 homolog B, pseudogene)
- GALNTL5 (polypeptide N-acetylgalactosaminyltransferase like 5)
- ANKRD7 (ankyrin repeat domain 7)
- DENND4C (DENN domain containing 4C)
- KRT14 (keratin 14)
- ISYNA1 (inositol-3-phosphate synthase 1)
- ATP2A1 (ATPase sarcoplasmic/endoplasmic reticulum Ca2+ transporting 1)
- RRP7A (ribosomal RNA processing 7 homolog A)
- INHBA (inhibin subunit beta A)
- LGALS2 (galectin 2)
- ACY3 (aminoacylase 3)
- RCL1 (RNA terminal phosphate cyclase like 1)
- IRF9 (interferon regulatory factor 9)
- LGALS3BP (galectin 3 binding protein)
- CLDN19 (claudin 19)
- TRIM52 (tripartite motif containing 52)
- SINHCAF (SIN3-HDAC complex associated factor)
- DDX19A (DEAD-box helicase 19A)
- DUSP23 (dual specificity phosphatase 23)
- ANTXR1 (ANTXR cell adhesion molecule 1)
- MDH1B (malate dehydrogenase 1B)
- STX11 (syntaxin 11)
- HIGD1A (HIG1 hypoxia inducible domain family member 1A)
- PINX1 (PIN2 (TERF1) interacting telomerase inhibitor 1)
- NFATC2 (nuclear factor of activated T cells 2)
- VWCE (von Willebrand factor C and EGF domains)
- LMO1 (LIM domain only 1)

Gene set: PMC3470785-NIHMS377161-supplement-3.pdf-268-ZNF295 ZBTB21
Study: PMC3470785
